Organism: Saccharomyces cerevisiae S288C
Source: Gene Ontology annotations
Aspect: molecular function
Evidence codes: IBA biological aspect of ancestor; IDA direct assay; IEA electronic annotation

Genes annotated directly (1):
- SFA1: enables, IDA PMID:8483449; IEA; IBA

GO term: S-(hydroxymethyl)glutathione dehydrogenase [NAD(P)+] activity
Catalysis of the reaction: S-(hydroxymethyl)glutathione + NAD(P)+ = S-formylglutathione + NAD(P)H + H+.
Identifier: GO:0051903
Parent terms: is a oxidoreductase activity, acting on the CH-OH group of donors, NAD or NADP as acceptor
Child terms with annotated genes: S-(hydroxymethyl)glutathione dehydrogenase (NADP+) activity (1); S-(hydroxymethyl)glutathione dehydrogenase (NAD+) activity (1)
